abnormal inhibitory postsynaptic potential
Mus musculus (genes given as human orthologs), Harmonizome dataset MPO Gene-Phenotype Associations

defect in the membrane potential detected in postsynaptic cells when an inhibitory impulse arrives at the synapse causing hyperpolarization (Mammalian Phenotype Ontology, MP_0002911)

Link: http://www.informatics.jax.org/searches/Phat.cgi?id=MP:0002911
Set type: phenotype
Association: gene-phenotype associations from phenotyping studies of knockout mice
Measurement: association by various assays depending on phenotype

Genes (7):
GABBR1, GABBR2, GJD2, GRIA4, PRNP, SLC32A1, SST
